# ion channel activity (GO:0005216)

Organism: Caenorhabditis elegans
Source: WormEnrichr library GO Molecular Function 2018
Set type: genes annotated to a Gene Ontology molecular function

Genes (15):
unc-8, tmc-2, unc-80, ocr-1, egl-36, osm-9, tmc-1, ocr-3, unc-77, ocr-4, pezo-1, ocr-2, cup-4, cca-1, unc-105
